# AKAP8 (A-kinase anchoring protein 8)

Organism: Homo sapiens
Source: ChEA3 tissue library, urinary
Content: genes co-expressed with the factor in samples of this tissue

Co-expressed genes (300):
ZNF653, ZNF335, BRD4, CLASRP, WHRN, CDK11A, SRRT, MARK2, RNF44, UPF2, CDK11B, SMARCA4, FAM193B, MAP2K7, PRKRIP1, RCE1, RP11-793H13.10, AKAP8L, SSBP4, ZFPM1, ATXN7L2, RFX1, ZNF414, SUGP1, ANKRD11,
AUP1, SCX, SGF29, NRF1, MED25, THOC6, BRD1, LRCH4, AC004019.10, REM2, BICRA, CNOT3, UPF3B, UBALD1, PDCD7, GKAP1, ACIN1, RBM25, CSNK1G2, DCAF15, RNF214, FBXO33, ZFP91-CNTF, ADM5, FBRSL1,
HOXA2, SRF, ULK1, CCDC9, RTF1, KDM6B, PPP1R12C, AGER, SNAPC4, WBP4, PIAS4, MBD6, EGFL8, HOXC9, ZFTRAF1, CRTC2, ATP13A1, HNRNPM, TMEM39B, MXD3, AKAP17A, CC2D1A, TMEM259, SLC4A3, RAD9A,
YJEFN3, TAF3, SF1, ADGRL1, LRRC56, RBBP6, INAFM1, FBRS, UCKL1, INTS15, GRIPAP1, TRA2A, TIMM44, SFSWAP, YJU2B, DMPK, ANO8, ZNF821, RP9, USP42, GIGYF1, ZC3H18, RP11-392P7.1, DNAJC2, ZNF276,
AC005776.1, MED19, SGSM3, CDK5RAP1, TRAPPC14, TCF25, PRSS50, DDX27, CTD-2026G22.1, PI4KAP2, PRPF40B, FGF23, CAMK2B, SF3B2, RANBP10, CACNB1, UBN1, ZNF77, NPIPB11, PRKD2, LPAR2, BCL2L2-PABPN1, DHX38, CTCF, CIC,
PRRT2, KRI1, PLA2G4B, RPL9P2, DYNC2I1, PTOV1, LCAT, GMEB2, CCDC61, SAXO4, SYMPK, DYRK1B, SLC26A10P, NOVA1, CEP131, C2CD2L, BRD3, NFKBID, UNK, C1orf159, TRIM11, NACA4P, TNRC6C, COX19, ZNF692,
TRAF4, RP1-101G11.2, TRIM3, HES6, ATN1, ZBTB17, LUC7L2, SIRT6, ARHGAP39, CTC-487M23.8, ZNF833P, DOT1L, LENG1, RELB, PCIF1, TLK2P1, SCNN1D, HINT1P2, RELA, TAF4, ARGLU1, REXO1, BEGAIN, ZSWIM4, AXIN1,
PPP1R3F, CEP164, CDK9, SLTM, ATG4B, SRRM1, PNKP, ACAP3, SNRPGP19, PPIAP30, RARA, IRF3, SART1, CTD-3236F5.1, TOP1, MUS81, CHTF18, EBF4, OTUB1, BGLAP, ARID5A, CCT6A2P, PTMAP1, SAMD1, UPF3AP3,
ZNF384, NSMCE4A, RP11-510N19.2, MINK1, MED26, HDAC5, RABEP2, PABPC3, LAG3, CYTH2, RPL7AP60, PCSK4, B4GALNT4, PBX4, ARK2C, WASH7P, MEF2B, GGA1, FAM156B, ATAT1, ACHE, HOXB5, MGRN1, ZNF777, DRD4,
CYP2D7, ARPC5L, RP11-80H5.5, SCRIB, RP11-164O23.5, RP6-43L17.1, PHF2, NUTF2P6, SMARCD3, PRKCG, KMT5C, PNN, OTUD5, NAA80, AL513523.1, AL513523.2, RPS20P33, MAP7D1, MAFG, RP11-762I7.5, IER5L, SIN3B, PHF14, CCDC22, ANKRD13B,
GSTT2B, DNTTIP1, RHBDD3, RP11-54I5.1, NEUROD2, MIB2, SNRNP70, NXF1, TYW1B, ARID1A, HOXC8, RPEP4, HEXD, GNB3, RHOT2, FGF17, TFPT, RPSAP11, HOXC5, ZMYND15, RHBDL1, RP11-548K23.11, HDAC10, AC053503.2, ADAMTS10,
ARHGAP33, ZNF497, EEF1A1P29, JUND, RNF103-CHMP3, TTF1, XAB2, GALR2, EEF1A1P38, PTPN23, RP11-188P8.3, HMGB1P24, PRPF6, SH3GL1P3, BRAT1, TJAP1, RBM10, CRTC1, AGAP3, WASH3P, YBX1P6, HMG20B, C20orf96, CBX8, NLGN2
